Organism: Homo sapiens
Source: Harmonizome dataset HMDB Metabolites of Enzymes
Set type: metabolite
Association: protein-metabolite associations by manual literature curation
Measurement: association by literature curation

Genes (34):
- CEL (carboxyl ester lipase)
- APOA4 (apolipoprotein A4)
- MGLL (monoglyceride lipase)
- MOGAT2 (monoacylglycerol O-acyltransferase 2)
- CETP (cholesteryl ester transfer protein)
- MOGAT3 (monoacylglycerol O-acyltransferase 3)
- APOB (apolipoprotein B)
- CD36 (CD36 molecule (CD36 blood group))
- PNPLA3 (patatin like domain 3, 1-acylglycerol-3-phosphate O-acyltransferase)
- PNLIPRP1 (pancreatic lipase related protein 1)
- PNLIP (pancreatic lipase)
- DGAT2 (diacylglycerol O-acyltransferase 2)
- PNLIPRP2 (pancreatic lipase related protein 2 (gene/pseudogene))
- APOA1 (apolipoprotein A1)
- APOE (apolipoprotein E)
- MOGAT1 (monoacylglycerol O-acyltransferase 1)
- LPL (lipoprotein lipase)
- CPT1B (carnitine palmitoyltransferase 1B)
- SLC27A1 (solute carrier family 27 member 1)
- PNPLA4 (patatin like domain 4, phospholipase and triacylglycerol lipase)
- LIPF (lipase F, gastric type)
- LIPE (lipase E, hormone sensitive type)
- APOC3 (apolipoprotein C3)
- CES1 (carboxylesterase 1)
- LIPG (lipase G, endothelial type)
- P4HB (prolyl 4-hydroxylase subunit beta)
- APOA5 (apolipoprotein A5)
- CPT1A (carnitine palmitoyltransferase 1A)
- MTTP (microsomal triglyceride transfer protein)
- LIPA (lipase A, lysosomal acid type)
- PLB1 (phospholipase B1)
- DGAT1 (diacylglycerol O-acyltransferase 1)
- CPT2 (carnitine palmitoyltransferase 2)
- LIPC (lipase C, hepatic type)

Gene list: TG(18:4(6Z,9Z,12Z,15Z)/22:2(13Z,16Z)/22:6(4Z,7Z,10Z,13Z,16Z,19Z))
Link: http://www.hmdb.ca/metabolites/HMDB55481
